# ISG15-specific peptidase activity

Organism: Bos taurus
Source: Gene Ontology annotations
Aspect: molecular function
Evidence codes: IEA electronic annotation

A thiol-dependent isopeptidase activity that cleaves ISG15 from a target protein to which it is conjugated.

Genes annotated directly (1):
- USP18 (ubiquitin specific peptidase 18): enables, IEA

Identifier: GO:0019785
Synonyms: ISG15-specific protease activity
Parent terms: is a cysteine-type peptidase activity; is a ubiquitin-like protein peptidase activity
